Hematochezia
Homo sapiens, DisGeNET, all sources

UMLS: C0018932
Class: Disease or Syndrome

Score 0.3 or more (4):
APC, AVP, CSF2, LTF

Score 0.1 to 0.3 (14):
- ACVRL1 (activin A receptor like type 1)
- BMPR1A (bone morphogenetic protein receptor type 1A)
- ENG (endoglin)
- HPS1 (HPS1 biogenesis of lysosomal organelles complex 3 subunit 1)
- IL10RA (interleukin 10 receptor subunit alpha)
- SMAD4 (SMAD family member 4)
- PTEN (phosphatase and tensin homolog)
- ADAM17 (ADAM metallopeptidase domain 17)
- WAS (WASP actin nucleation promoting factor)
- WIPF1 (WAS/WASL interacting protein family member 1)
- CHEK2 (checkpoint kinase 2)
- GREM1 (gremlin 1, DAN family BMP antagonist)
- TTC7A (tetratricopeptide repeat domain 7A)
- PLVAP (plasmalemma vesicle associated protein)

Score below 0.1, mostly text-mined (19):
- CRP (C-reactive protein)
- IL6 (interleukin 6)
- ATM (ATM serine/threonine kinase)
- BRAF (B-Raf proto-oncogene, serine/threonine kinase)
- CUX1 (cut like homeobox 1)
- EPAS1 (endothelial PAS domain protein 1)
- IL1A (interleukin 1 alpha)
- CXCL8 (C-X-C motif chemokine ligand 8)
- LEP (leptin)
- MATN1 (matrilin 1)
- SOD2 (superoxide dismutase 2)
- TGFB1 (transforming growth factor beta 1)
- TNF (tumor necrosis factor)
- XRCC3 (X-ray repair cross complementing 3)
- XRCC5 (X-ray repair cross complementing 5)
- RGN (regucalcin)
- ADIPOQ (adiponectin, C1Q and collagen domain containing)
- SPTLC2 (serine palmitoyltransferase long chain base subunit 2)
- MIR99A (microRNA 99a)
